# LMOD3

Organism: Homo sapiens
Source: miEAA, NPInter mature

microRNAs (9):
- hsa-miR-30e-3p
- hsa-miR-30a-3p
- hsa-miR-30b-3p
- hsa-miR-600
- hsa-miR-3163
- hsa-miR-30d-3p
- hsa-miR-30c-1-3p
- hsa-miR-551b-3p
- hsa-miR-223-3p
